regulation of natural killer cell mediated cytotoxicity
Sus scrofa, Gene Ontology annotations

Any process that modulates the frequency, rate, or extent of natural killer cell mediated cytotoxicity.

Identifier: GO:0042269
Synonyms: regulation of natural killer cell mediated cell death; regulation of natural killer cell mediated cell killing; regulation of NK cell mediated cell death; regulation of NK cell mediated cell killing
Parent terms: is a regulation of leukocyte mediated cytotoxicity; is a regulation of natural killer cell mediated immunity
Regulates: regulates natural killer cell mediated cytotoxicity
Child terms with annotated genes: regulation of natural killer cell mediated cytotoxicity directed against tumor cell target (5); regulation of natural killer cell degranulation (2); negative regulation of natural killer cell mediated cytotoxicity (9); positive regulation of natural killer cell mediated cytotoxicity (16)
Aspect: biological process
Evidence codes: IBA biological aspect of ancestor; IEA electronic annotation; ISS sequence or structural similarity

Genes annotated directly (2):
- KLRB1 (killer cell lectin like receptor B1): involved in, IBA
- LEP (leptin): involved in, ISS; IEA

Further genes annotated to more specific terms (24):
AP1G1 ARRB2 CADM1 CD226 CLEC12B HAVCR2 IL12A IL12B IL21 INPP5D KLRD1 KLRK1 LAMP1 LOC100519314 LOC100523789 LOC106507518 NCR3 NECTIN4 PIK3C3 RASGRP1 SERPINB9 SLAMF6 TGFB1 TIGIT
